regulation of heart contraction
Sus scrofa, Gene Ontology annotations

Any process that modulates the frequency, rate or extent of heart contraction. Heart contraction is the process in which the heart decreases in volume in a characteristic way to propel blood through the body.

Identifier: GO:0008016
Synonyms: regulation of cardiac contraction
Parent terms: is a regulation of blood circulation
Regulates: regulates heart contraction
Child terms with annotated genes: regulation of the force of heart contraction (7); regulation of heart rate (47); negative regulation of heart contraction (6); positive regulation of heart contraction (16); regulation of cardiac muscle contraction (38); cardiac conduction (29); regulation of cardiac conduction (6)
Aspect: biological process
Evidence codes: IBA biological aspect of ancestor; IEA electronic annotation; IMP mutant phenotype

Genes annotated directly (2):
- DMPK (DM1 protein kinase): involved in, IBA; IEA
- MIR92A-1 (microRNA mir-92a-1): involved in, IMP PMID:23897866

Genes annotated directly: involved in, IEA (8):
KCNE5, TNNT2, ATP1A2, PLN, S100A1, ATP2A2, CHRM2, CAV3

Further genes annotated to more specific terms (71):
- GRK2 (G protein-coupled receptor kinase 2)
- HRC (histidine rich calcium binding protein)
- FKBP1A (FKBP prolyl isomerase 1A)
- KCNJ5 (potassium inwardly rectifying channel subfamily J member 5)
- GJC1 (gap junction protein gamma 1)
- GJA5 (gap junction protein alpha 5)
- JUP (junction plakoglobin)
- TGFB2 (transforming growth factor beta 2)
- ATP2B4 (ATPase plasma membrane Ca2+ transporting 4)
- MYL4 (myosin light chain 4)
- SLC9A1 (solute carrier family 9 member A1)
- KCNE1 (potassium voltage-gated channel subfamily E regulatory subunit 1)
- ADRA1B (adrenoceptor alpha 1B)
- P2RX4 (purinergic receptor P2X 4)
- KCNQ1 (potassium voltage-gated channel subfamily Q member 1)
- CACNA2D1 (calcium voltage-gated channel auxiliary subunit alpha2delta 1)
- KCNE2 (potassium voltage-gated channel subfamily E regulatory subunit 2)
- BMP10 (bone morphogenetic protein 10)
- EDN1 (endothelin 1)
- EDNRA (endothelin receptor type A)
- ACE2 (angiotensin converting enzyme 2)
- ADRB1 (adrenoceptor beta 1)
- SCN4B (sodium voltage-gated channel beta subunit 4)
- RNF207 (ring finger protein 207)
- KCNE4 (potassium voltage-gated channel subfamily E regulatory subunit 4)
- GCH1 (GTP cyclohydrolase 1)
- AGT (angiotensinogen)
- NPPA (natriuretic peptide A)
- TNNI3K (TNNI3 interacting kinase)
- CLIC2 (chloride intracellular channel 2)
- SMAD7 (SMAD family member 7)
- ADM5 (adrenomedullin 5 (putative))
- RANGRF (RAN guanine nucleotide release factor)
- TMEM161B (transmembrane protein 161B)
- SRC (SRC proto-oncogene, non-receptor tyrosine kinase)
- SCN3B (sodium voltage-gated channel beta subunit 3)
- FKBP1B (FKBP prolyl isomerase 1B)
- SLC8A1 (solute carrier family 8 member A1)
- DSC2 (desmocollin 2)
- ANK2 (ankyrin 2)
- CACNA1C (calcium voltage-gated channel subunit alpha1 C)
- SLC1A1 (solute carrier family 1 member 1)
- CDK5RAP1 (CDK5 regulatory subunit associated protein 1)
- RNLS (renalase, FAD dependent amine oxidase)
- SCN5A (sodium voltage-gated channel alpha subunit 5)
- TRPM4 (transient receptor potential cation channel subfamily M member 4)
- SCN10A (sodium voltage-gated channel alpha subunit 10)
- ADRB2 (adrenoceptor beta 2)
- KCNJ2 (potassium inwardly rectifying channel subfamily J member 2)
- SCN2B (sodium voltage-gated channel beta subunit 2)
- AKAP9 (A-kinase anchoring protein 9)
- ADRB3 (adrenoceptor beta 3)
- ADRA1A (adrenoceptor alpha 1A)
- ADM (adrenomedullin)
- EDNRB (endothelin receptor type B)
- SCN1B (sodium voltage-gated channel beta subunit 1)
- DSP (desmoplakin)
- RYR2 (ryanodine receptor 2)
- PKP2 (plakophilin 2)
- MYL3 (myosin light chain 3)
- TNNI3 (troponin I3, cardiac type)
- SRI (sorcin)
- ADM2 (adrenomedullin 2)
- CTNNA3 (catenin alpha 3)
- RGS2 (regulator of G protein signaling 2)
- EDN2 (endothelin 2)
- CASQ2 (calsequestrin 2)
- ATP1B1 (ATPase Na+/K+ transporting subunit beta 1)
- HCN4 (hyperpolarization activated cyclic nucleotide gated potassium channel 4)
- GSK3A (glycogen synthase kinase 3 alpha)
- ACE (angiotensin I converting enzyme)
